# fine

Organism: Homo sapiens
Source: Harmonizome dataset GeneRIF Biological Term Annotations
Set type: biological term
Association: gene-biological term associations from literature-supported statements describing functions of genes
Measurement: association by literature curation

Genes (180):
HTRA2, HTR2C, TUT4, MUC1, OTX1, GSK3B, MAVS, HRC, FXYD2, TFPI, ADAM33, EVI5, MIR221, MIR155, PLK1, LAMC2, PEBP1, ITGAV, MIR124-1, PRKAB1, PGAP1, TEK, INSR, TGFB1, MIR328,
HNF1A, SPIB, SPAST, USP7, GSTT1, ARHGDIB, HTT, IL2RA, IL23R, CD247, CCDC6, SFTPD, BRAF, SNCA, STAT6, NFKB1, SEMA4F, KRAS, VAV1, SLA, MIR106B, TSHR, AR, SLC26A9, PDIA3,
RS1, MIR197, GPC4, HSD11B1, CFTR, CXCL8, KLK5, FXYD1, THBS4, TNF, CLEC4A, TTN, HK1, NOS3, FXN, CLEC16A, RETN, MIR146B, XPC, TNFSF11, MIR9-1, CD4, ABCG2, RET, LTF,
IGF1R, LGALS8, MKI67, ITGA3, MAZ, RAG2, TNFRSF11A, AKT1, IL1B, IL4, UCHL1, PDLIM7, ST14, RHOA, SLC2A10, FTO, NR3C1, SLC6A3, CCNL1, PDE4D, SMPD3, RAG1, GRHL2, CDH1, SOX2,
ADM, NTRK3, HSPG2, TP53, GFI1, CDKN1A, ASIC3, ATP2A2, F3, KLK7, DNMT1, ITGB5, IRAK1, EGFR, MAPT, CD1A, CD274, MTA1, SFTPA1, ZNF224, EYS, SENP1, CD86, SPN, DIPK1A,
HNF1B, FOXO3, MIR26A1, CYP1A1, COMT, BRCA1, LGALS3, MIR21, NPHS2, UBIAD1, SCT, CDC42, ACVR1B, ITCH, S100P, TRDN, PIK3CA, CDX2, NICOL1, WT1, ZMAT3, XIAP, ERBB2, TLR4, THBS2,
MBD3, MIR222, LY96, MAPK8, PROC, CDC25A, RPL5, SOCS1, UHRF1, POU2F1, CLASP2, ITGB1, CD1D, SUMO1, UBE2I, NFKBIZ, NDC80, PCBD1, PCBP2, TARDBP, ZAP70, HIF1A, HMOX1, IL6, CDK1,
ESR1, TNNT2, NOS1, SLURP1, TIMP1
